Gene list: PMC6996360-HEP4-4-219-s001.xlsx-M2 JV-down-Ensembl Gene Name
Species: Homo sapiens
Database: Enrichr library Rummagene signatures
Study: PMC6996360
Set type: gene sets mined from supplementary tables of open-access papers
Resource: https://rummagene.com/

Labelled down (310):
AADAT, ABCG2, ABRAXAS2, ACAT1, ADAMTS12, AFMID, AGA, AGK, AGPAT3, AGPS, AGXT2, AKT1S1, ALDH1L2, ALDH6A1, ALDH7A1, AMT, AOX1, ATF7IP2, ATN1, ATP10A, ATP1A1, ATP5F1C, ATP5ME, ATP5PB, ATP6V1B2,
ATPAF2, AUH, BCKDHA, BGN, BHMT2, C2CD5, CALB2, CASTOR1, CAVIN4, CBR3, CBS, CCDC127, CCNC, CCNT1, CDHR3, CDK5RAP1, CDO1, CEP152, CERT1, CFAP61, CKMT2, CLIC6, CLRN2, CMPK2, CNNM4,
CNOT6, COL4A1, COL4A4, COL7A1, COLEC11, COMTD1, COQ6, COX5A, CRABP2, CTDSPL, CTH, CYC1, CYP4V2, CYP7A1, DCUN1D5, DENND10, DENND10P1, DGKH, DHRS7B, DHTKD1, DMGDH, DPYD, DYNC2I2, ECSIT, EFHC1,
EGR2, ELL, EPB41L1, ERC1, ESD, ETFRF1, ETNPPL, FAM120B, FAM185A, FASN, FBLN1, FBXO9, FECH, FHIP1B, FKBP9, FLOT1, FLOT2, FOLR2, FOLR3, FOXN2, FTCD, FUT8, GATB, GCK, GCLM,
GDPD3, GET1, GFM2, GLMP, GLOD4, GLUD1, GLUD2, GNAI1, GNL3, GNPAT, GOT1, GPD1, GPD1L, GPRC5D, GSTA1, GSTA2, GSTA3, GSTA5, GSTO1, GSTZ1, GUCY2C, HIBADH, HIBCH, HIF1AN, HINFP,
HMGCL, HNF4A, HOGA1, HPD, HPGD, HSD17B10, HYI, ICA1, IGF2, IL17RB, INS, IPMK, ITGB4, KIN, KMO, KRIT1, LAP3, LEMD2, LGALSL, LRRC8A, LRRC8D, LYPLAL1, LYRM7, MAN2A1, MAPDA,
MBNL3, MBTPS2, MCCC2, MDH1, MDH2, MEAF6, MEDAG, MELTF, METTL26, MFSD1, MGST3, MOCS1, MOCS3, MPHOSPH10, MPV17, MRPL10, MRPL16, MRPL24, MRPL47, MRPL51, MRPS10, MRPS18B, MRPS22, MRPS30, MRPS33,
MRPS5, MTHFD1, MTIF3, MTR, MTUS1, MTUS2, MYO1A, NDRG1, NDRG2, NDUFA13, NDUFB5, NDUFS8, NGF, NID2, NMRK1, NNT, NOP9, NPEPL1, NPL, NPY4R, NPY4R2, PAICS, PAK1IP1, PBLD, PBRM1,
PCBD1, PDCD4, PDXK, PES1, PFAS, PHACTR4, PHAX, PHB2, PHKB, PHYHD1, PKLR, PLA2G15, PLCL2, PNP, PNPLA7, PNPO, PPAT, PPIF, PPP4R2, PRDX1, PRKAG3, PSPH, QDPR, RALGAPA1, RARA,
RARS2, RCHY1, RERE, RHCG, RIOK1, RNF141, RNF41, ROBO3, RUFY2, RUNDC3B, SARDH, SARS2, SAXO2, SBK1, SDR16C5, SDS, SFXN1, SFXN2, SFXN3, SGCG, SH3BP5, SHMT2, SLC10A1, SLC15A1, SLC16A13,
SLC19A3, SLC1A5, SLC25A1, SLC25A13, SLC25A17, SLC30A6, SLC34A2, SLC35C1, SLC38A5, SLC39A4, SLC39A9, SLC4A11, SLC50A1, SLC51A, SLC5A1, SLC5A8, SLC66A2, SLC7A7, SLC9A2, SMPD1, SMPD2, SNAP29, SSUH2, STRA6, SUCLG2,
SUOX, SUSD2, TAMALIN, TANC2, TAT, TDO2, TECTA, TEP1, TGFBR1, TIMM22, TIMM50, TIMMDC1, TKFC, TLL2, TMEM135, TMEM144, TMEM183A, TMEM183BP, TMTC4, TPI1, TPMT, TRAF4, TRIP10, TRPV6, TTC39A,
TTLL12, TWSG1, TXNL4B, TYW5, UBP1, UQCC2, UQCRC2, USP12, ZNF608, ZSWIM6
